Organism: Mus musculus
Source: Gene Ontology annotations
Aspect: biological process
Evidence codes: IMP mutant phenotype

Genes annotated directly (1):
- Ercc1 (excision repair cross-complementing rodent repair deficiency, complementation group 1): acts upstream of or within, IMP PMID:10834928

GO term: syncytium formation by mitosis without cytokinesis
The formation of a syncytium, a mass of cytoplasm containing several nuclei enclosed within a single plasma membrane, by one or more rounds of nuclear division without cytokinesis.
Identifier: GO:0000769
Parent terms: is a cell cycle comprising mitosis without cytokinesis
